Relations of Homo sapiens MARCHF3 in MSigDB transcription factor motif sets, through Pathway Commons

MARCHF3 has its expression controlled by CDX2; FOXA1; FOXO4; LEF1; MEF2A; SP1; TAL1; TCF3.